Organism: Danio rerio
Source: Alliance of Genome Resources disease annotations
Evidence codes: IEA electronic annotation

Associated genes (5):
- ghrh (growth hormone releasing hormone): implicated via orthology, IEA based on Ghrh (Mmu)
- gh1 (growth hormone 1): implicated via orthology, IEA based on GH1 (Hsa)
- dna2 (DNA replication helicase/nuclease 2): implicated via orthology, IEA based on DNA2 (Hsa)
- smtlb (somatolactin beta): implicated via orthology, IEA based on GH1 (Hsa)
- smtla (somatolactin alpha): implicated via orthology, IEA based on GH1 (Hsa)

Disease: isolated growth hormone deficiency type IA
An isolated growth hormone deficiency characterized by autosomal recessive inheritance of severe dwarfism with onset by 6 months of age and variable development of antibodies to growth hormone following exogenous supplementation that has material basis in null mutations in the GH1 gene on chromosome 17q23.3.
Identifier: DOID:0060873
Synonyms: ATELEIOTIC DWARFISM; IGHD1A; IGHD IA; ILLIG-type growth hormone deficiency; isolated growth hormone deficiency, autosomal recessive; Isolated growth hormone deficiency, type 1b
Parent terms: is a isolated growth hormone deficiency
